# positive regulation of polyamine transmembrane transport

Organism: Sus scrofa
Source: Gene Ontology annotations
Aspect: biological process
Evidence codes: IBA biological aspect of ancestor; IEA electronic annotation

Any process that activates or increases the frequency, rate or extent of polyamine transmembrane transport.

Genes annotated directly (2):
- AZIN2 (antizyme inhibitor 2): involved in, IBA; IEA
- LOC100520618 (ornithine decarboxylase): involved in, IBA

Identifier: GO:1902269
Synonyms: up regulation of polyamine transmembrane transport; up-regulation of polyamine transmembrane transport; upregulation of polyamine transmembrane transport
Parent terms: is a positive regulation of transmembrane transport; is a regulation of polyamine transmembrane transport
Regulates: positively regulates polyamine transmembrane transport
